Phenotype: Abdominal situs inversus
Species: Homo sapiens
Database: Human Phenotype Ontology gene annotations
Description: A left-right reversal (or mirror reflection) of the anatomical location of the viscera of the abdomen.
Identifier: HP:0003363
Synonyms: Situs inversus visceralis; Situs inversus viscerum
Parent terms: is a Abnormality of abdominal situs

Genes with this phenotype in their diseases (20):
- ZIC3 (Zic family zinc finger 3): heterotaxy, visceral, 1, X-linked (OMIM:306955, 11/13)
- LETM1 (leucine zipper and EF-hand containing transmembrane protein 1): Wolf-Hirschhorn syndrome (ORPHA:280, occasional)
- PKD1L1 (polycystin 1 like 1, transient receptor potential channel interacting): heterotaxy, visceral, 8, autosomal (OMIM:617205, 3/3)
- NELFA (negative elongation factor complex member A): Wolf-Hirschhorn syndrome (ORPHA:280, occasional)
- CTBP1 (C-terminal binding protein 1): Wolf-Hirschhorn syndrome (ORPHA:280, occasional)
- CPLX1 (complexin 1): Wolf-Hirschhorn syndrome (ORPHA:280, occasional)
- NODAL (nodal growth differentiation factor): heterotaxy, visceral, 5, autosomal (OMIM:270100, 5/14)
- FOXJ1 (forkhead box J1): ciliary dyskinesia, primary, 43 (OMIM:618699, 3/6)
- CHD6 (chromodomain helicase DNA binding protein 6): Hallermann-Streiff syndrome (ORPHA:2108, occasional)
- CCDC32 (coiled-coil domain containing 32): cardiofacioneurodevelopmental syndrome (OMIM:619123, 1/2)
- DAW1 (dynein assembly factor with WD repeats 1): ciliary dyskinesia, primary, 52 (OMIM:620570, 1/5)
- ACTG2 (actin gamma 2, smooth muscle): Familial visceral myopathy (ORPHA:2604, occasional)
- CFAP53 (cilia and flagella associated protein 53): heterotaxy, visceral, 6, autosomal (OMIM:614779)
- CFC1 (cryptic, EGF-CFC family member 1): heterotaxy, visceral, 2, autosomal (OMIM:605376)
- CFAP52 (cilia and flagella associated protein 52): visceral heterotaxy 10 (OMIM:619607, 2/2)
- CLXN (calaxin): ciliary dyskinesia, primary, 53 (OMIM:620642, 2/3)
- NSD2 (nuclear receptor binding SET domain protein 2): Wolf-Hirschhorn syndrome (ORPHA:280, occasional)
- CIROZ (ciliated left-right organizer protein containing ZP-N domains): visceral heterotaxy 14 (OMIM:621080, 1/1)
- TBX5 (T-box transcription factor 5): Holt-Oram syndrome (OMIM:142900, 1/1)
- PIGG (phosphatidylinositol glycan anchor biosynthesis class G (EMM blood group)): Wolf-Hirschhorn syndrome (ORPHA:280, occasional)
